GO term: inactive sex chromosome
Species: Rattus norvegicus
Database: Gene Ontology annotations
Description: A sex chromosome that has been inactivated.
Identifier: GO:0098577
Synonyms: inactivated sex chromosome
Parent terms: is a sex chromosome
Aspect: cellular component
Evidence codes: ISO sequence orthology

Genes annotated directly (1):
- Hnrnpu (heterogeneous nuclear ribonucleoprotein U): located in, ISO
